Macroautophagy
Rattus norvegicus, Reactome, Enrichment Map gene sets

Identifier: R-RNO-1632852.1
Note: members projected from human orthologs

Genes (108):
- Wipi1 (WD repeat domain, phosphoinositide interacting 1)
- Mfn2 (mitofusin 2)
- Gabarap (GABA type A receptor-associated protein)
- Rraga (Ras-related GTP binding A)
- Arl13b (ARF like GTPase 13B)
- Dync1i1 (dynein cytoplasmic 1 intermediate chain 1)
- Chmp4c (charged multivesicular body protein 4C)
- Sqstm1 (sequestosome 1)
- Atg101 (autophagy related 101)
- Rragb (Ras-related GTP binding B)
- Lamtor5 (late endosomal/lysosomal adaptor, MAPK and MTOR activator 5)
- Atg4b (autophagy related 4B, cysteine peptidase)
- ENSRNOG00000066475
- Csnk2b (casein kinase 2 beta)
- Mtmr14 (myotubularin related protein 14)
- Prkag3 (protein kinase AMP-activated non-catalytic subunit gamma 3)
- Dync1h1 (dynein cytoplasmic 1 heavy chain 1)
- Nbr1 (NBR1, autophagy cargo receptor)
- Rragd (Ras-related GTP binding D)
- Atg9b (autophagy related 9B)
- Rptor (regulatory associated protein of MTOR, complex 1)
- Prkab2 (protein kinase AMP-activated non-catalytic subunit beta 2)
- Pik3r4 (phosphoinositide-3-kinase, regulatory subunit 4)
- Pex5 (peroxisomal biogenesis factor 5)
- Pcnt (pericentrin)
- Pgam5 (PGAM family member 5, mitochondrial serine/threonine protein phosphatase)
- Atm (ATM serine/threonine kinase)
- Src (SRC proto-oncogene, non-receptor tyrosine kinase)
- Park7 (Parkinsonism associated deglycase)
- Cftr (CF transmembrane conductance regulator)
- Ambra1 (autophagy and beclin 1 regulator 1)
- Mlst8 (MTOR associated protein MLST8)
- Rragc (Ras-related GTP binding C)
- Dync1i2 (dynein cytoplasmic 1 intermediate chain 2)
- Atg4c (autophagy related 4C, cysteine peptidase)
- Wdr45b (WD repeat domain 45B)
- Csnk2a1 (casein kinase 2 alpha 1)
- Pik3c3 (phosphatidylinositol 3-kinase, catalytic subunit type 3)
- Cetn1 (centrin 1)
- Prkab1 (protein kinase AMP-activated non-catalytic subunit beta 1)
- Rb1cc1 (RB1-inducible coiled-coil 1)
- Atg10 (autophagy related 10)
- Prkn (parkin RBR E3 ubiquitin protein ligase)
- Ube2v1l1 (ubiquitin conjugating enzyme E2 V1 like 1)
- Chmp6 (charged multivesicular body protein 6)
- Ift88 (intraflagellar transport 88)
- Vdac1 (voltage-dependent anion channel 1)
- Mtmr3 (myotubularin related protein 3)
- Chmp4b (charged multivesicular body protein 4B)
- Mtor (mechanistic target of rapamycin kinase)
- Lamtor4 (late endosomal/lysosomal adaptor, MAPK and MTOR activator 4)
- Becn1 (beclin 1)
- Pink1 (PTEN induced kinase 1)
- Dync1li1 (dynein cytoplasmic 1 light intermediate chain 1)
- Prkag1 (protein kinase AMP-activated non-catalytic subunit gamma 1)
- Slc38a9 (solute carrier family 38, member 9)
- Atg5 (autophagy related 5)
- Atg13 (autophagy related 13)
- Chmp2b (charged multivesicular body protein 2B)
- Csnk2a2 (casein kinase 2 alpha 2)
- Mfn1 (mitofusin 1)
- Atg12 (autophagy related 12)
- Atg9a (autophagy related 9A)
- Usp30 (ubiquitin specific peptidase 30)
- Dynll1 (dynein light chain LC8-type 1)
- Atg4d (autophagy related 4D, cysteine peptidase)
- Ubb (ubiquitin B)
- Optn (optineurin)
- Lamtor1 (late endosomal/lysosomal adaptor, MAPK and MTOR activator 1)
- Lamtor3 (late endosomal/lysosomal adaptor, MAPK and MTOR activator 3)
- Uvrag (UV radiation resistance associated)
- Tsc2 (TSC complex subunit 2)
- Tomm5 (translocase of outer mitochondrial membrane 5)
- Gabarapl1 (GABA type A receptor associated protein like 1)
- Gabarapl2 (GABA type A receptor associated protein like 2)
- Dynll2 (dynein light chain LC8-type 2)
- Map1lc3b (microtubule-associated protein 1 light chain 3 beta)
- Ubbl1 (ubiquitin B like 1)
- Ubc (ubiquitin C)
- Atg3 (autophagy related 3)
- Tomm7 (translocase of outer mitochondrial membrane 7)
- Rheb (Ras homolog, mTORC1 binding)
- Atg16l2 (autophagy related 16-like 2)
- Chmp3 (charged multivesicular body protein 3)
- Atg7 (autophagy related 7)
- Tomm20 (translocase of outer mitochondrial membrane 20)
- Ulk1 (unc-51 like autophagy activating kinase 1)
- Tomm40 (translocase of outer mitochondrial membrane 40)
- Prkag2 (protein kinase AMP-activated non-catalytic subunit gamma 2)
- Atg16l1 (autophagy related 16-like 1)
- Tsc1 (TSC complex subunit 1)
- Mterf3 (mitochondrial transcription termination factor 3)
- Tomm70 (translocase of outer mitochondrial membrane 70)
- Dync1li2 (dynein, cytoplasmic 1 light intermediate chain 2)
- Vdac3 (voltage-dependent anion channel 3)
- Vdac2 (voltage-dependent anion channel 2)
- Map1lc3a (microtubule-associated protein 1 light chain 3 alpha)
- Atg14 (autophagy related 14)
- Fundc1 (FUN14 domain containing 1)
- Tomm22 (translocase of outer mitochondrial membrane 22)
- Atg4a (autophagy related 4A, cysteine peptidase)
- Prkaa1 (protein kinase AMP-activated catalytic subunit alpha 1)
- Rps27a (ribosomal protein S27a)
- Chmp2a (charged multivesicular body protein 2A)
- Chmp7 (charged multivesicular body protein 7)
- Tbk1 (TANK-binding kinase 1)
- Wdr45 (WD repeat domain 45)
- Wipi2 (WD repeat domain, phosphoinositide interacting 2)
